negative regulation of cAMP/PKA signal transduction
Canis lupus familiaris, Gene Ontology annotations

Any process that stops, prevents or reduces the frequency, rate or extent of cAMP/PKA signal transduction.

Identifier: GO:0141162
Synonyms: negative regulation of cAMP/PKA signaling
Parent terms: is a regulation of cAMP/PKA signal transduction; is a negative regulation of intracellular signal transduction
Regulates: negatively regulates cAMP/PKA signal transduction
Aspect: biological process
Evidence codes: IBA biological aspect of ancestor; IEA electronic annotation; IMP mutant phenotype

Genes annotated directly (4):
- PRKAR1A (protein kinase cAMP-dependent type I regulatory subunit alpha): involved in, IEA
- STK25 (serine/threonine kinase 25): involved in, IEA
- PRKAR1B (protein kinase cAMP-dependent type I regulatory subunit beta): involved in, IEA
- RAB13 (RAB13, member RAS oncogene family): involved in, IMP PMID:15096524

Genes annotated directly: involved in, IBA (17):
PDE5A, PDE1A, PDE6B, PDE7B, PDE4A, A0A8I3PLB1, PDE11A, PDE8B, PDE9A, PDE2A, PDE3B, PDE1C, PDE6C, A0A8I3PT58, PDE10A, PDE3A, PDE6A
